Organism: Homo sapiens
Source: miEAA, miRWalk GO mature

microRNAs (44):
hsa-let-7a-5p, hsa-let-7c-5p, hsa-miR-1-3p, hsa-miR-100-5p, hsa-miR-103a-3p, hsa-miR-1229-3p, hsa-miR-124-3p, hsa-miR-128-3p, hsa-miR-1301-3p, hsa-miR-130b-3p, hsa-miR-148b-3p, hsa-miR-151a-5p, hsa-miR-155-5p, hsa-miR-16-5p, hsa-miR-183-5p, hsa-miR-18a-5p, hsa-miR-1915-5p, hsa-miR-193b-3p, hsa-miR-19b-3p, hsa-miR-21-5p, hsa-miR-30a-5p, hsa-miR-320b, hsa-miR-324-3p, hsa-miR-324-5p, hsa-miR-330-3p,
hsa-miR-331-3p, hsa-miR-335-5p, hsa-miR-34a-5p, hsa-miR-373-3p, hsa-miR-375-3p, hsa-miR-378a-5p, hsa-miR-3934-5p, hsa-miR-423-3p, hsa-miR-425-5p, hsa-miR-484, hsa-miR-615-3p, hsa-miR-7-5p, hsa-miR-744-5p, hsa-miR-760, hsa-miR-877-3p, hsa-miR-877-5p, hsa-miR-92a-3p, hsa-miR-92b-3p, hsa-miR-93-5p

microRNA set: GO0022604 regulation of cell morphogenesis
